Organism: Mus musculus
Source: miEAA, miRTarBase mature

microRNAs (3):
- mmu-miR-141-3p
- mmu-miR-200a-3p
- mmu-miR-203-3p

microRNA set: Ccdc110
